Organism: Homo sapiens
Source: Enrichr library GO Molecular Function 2026
Set type: genes annotated to a Gene Ontology molecular function
Resource: http://www.geneontology.org/

Genes (9):
SLC25A39 ABCC4 SLC13A3 GJA1 ABCC1 SLC15A1 ABCC5 SLC15A2 SLC25A40

Gene set: Tripeptide Transmembrane Transporter Activity (GO:0042937)
